# protein binding (part 12 of 15)

Organism: Arabidopsis thaliana
Source: Gene Ontology annotations
Aspect: molecular function
Further genes annotated only to more specific terms: 1285
Evidence codes: IDA direct assay; IPI physical interaction

Binding to a protein.

Genes annotated directly, continued:
- MYB11: enables, IPI with MPK10 PMID:32612234
- WRKY51: enables, IPI with CAMBP25 PMID:22535423; IPI with KNAT1 PMID:32612234
- AT1G72340: enables, IPI with PYL7 PMID:32612234; IPI with RCAR1 PMID:32612234; IPI with PYL6 PMID:32612234
- UVI4-LIKE: enables, IPI with AT1G06590 PMID:20706207; IPI with APC6 PMID:20706207; IPI with HBT PMID:20706207; IPI with APC7 PMID:20706207; 14 more
- AN: enables, IPI with AN PMID:11889033; IPI with AT1G73450 PMID:30404821; IPI with AT3G46110 PMID:32004461; IPI with AT2G28150 PMID:32004461; 3 more
- IAA19: enables, IPI with NPH4 PMID:14729917; IPI with MP PMID:14729917; IPI with ARF8 PMID:14729917; IPI with MYB77 PMID:17675404; 84 more
- AAC2: enables, IPI with GRF2 PMID:19452453
- AT5G18610 (Protein kinase superfamily protein): enables, IPI with CERK1 PMID:24750441; IPI with CERK1 PMID:27679653; IPI with MAP3KA PMID:27679653; IPI with MAPKKK5 PMID:27679653; 1 more
- YUC2: enables, IPI with AT2G25010 PMID:32612234
- BEL1: enables, IPI with STM, KNAT1 PMID:11701881; IPI with KNAT1 PMID:11701881; IPI with KNAT2 PMID:11701881; IPI with KNAT3 PMID:11701881; 21 more
- AT2G27730: enables, IPI with AT3G23170 PMID:37301985
- LRR XI-23: enables, IPI with AT4G28460 PMID:25188390
- RALFL4: enables, IPI with COBL11 PMID:38007687
- RTH: enables, IPI with RTE1 PMID:28541511
- AT2G33730: enables, IPI with DCL1, SE PMID:29982637
- TAF12 (TBP-associated factor 12): enables, IPI with HAG1 PMID:33737195
- CIP1: enables, IPI with COP1 PMID:7753789
- UVR8: enables, IPI with COP1 (occurs in nucleus) PMID:19165148; IPI with COP1 (occurs in nucleus) PMID:21041653; IPI with RUP2 PMID:21041653; IPI with COP1 PMID:22988111; 2 more
- XXT5: enables, IPI with XXT5 PMID:22665445; IPI with CSLC04 PMID:22665445; IPI with XT1 PMID:22665445; IPI with XT2 PMID:22665445; 2 more
- CDPK2: enables, IPI with DI19 (occurs in nucleus) PMID:16438971; IPI with UCH2 PMID:19130088; IPI with HSP1 PMID:19130088; IPI with TOC33 PMID:19130088; 9 more
- AXR4: enables, IPI with AUX1 PMID:32612234
- AGC1.7: enables, IPI with RSH3 PMID:16973627; IPI with PDK1 PMID:16973627
- ARR11: enables, IPI with UniProtKB:Q67XQ1 PMID:16965536; IPI with AT5G12980 PMID:28650476
- PYR1: enables, IPI with ABI2 PMID:19407142; IPI with ABI1 PMID:19407142; IPI with HAB1 PMID:19407142; IPI with HAB1 PMID:19624469; 28 more
- FLC (K-box region and MADS-box transcription factor family protein): enables, IPI with SVP PMID:19011118; IPI with SVP PMID:28650476; IPI with AT4G34400 PMID:30946745; IPI with AT1G74940 PMID:38053494
- AT2G04650 (ADP-glucose pyrophosphorylase family protein): enables, IPI with AT1G74910 PMID:26672069; IPI with AT2G04650 PMID:26672069; IPI with CYT1 PMID:26672069
- MPK20: enables, IPI with MKK9 PMID:19513235; IPI with MYB73 PMID:32612234; IPI with AS1 PMID:32612234; IPI with BRX PMID:32612234; 5 more
- AT1G74770: enables, IPI with FRU PMID:31413196
- JAZ10: enables, IPI with MYC2 PMID:19309455; IPI with NINJA PMID:20360743; IPI with AT1G01260 PMID:21798944; IPI with MYC2 PMID:23632853; 8 more
- AT4G17085: enables, IPI with AT5G65000 PMID:35285523
- AT4G22240: enables, IPI with FIB PMID:35404409
- ATML1: enables, IPI with GAI PMID:24989044; IPI with RGA1 PMID:24989044; IPI with RGL2 PMID:24989044; IPI with PDF2 PMID:24989044; 4 more
- SAUR63: enables, IPI with AT4G38520 PMID:36121899
- CB5-E: enables, IPI with AKR2 PMID:20215589
- LSM8: enables, IPI with LSM2 PMID:23221597; IPI with emb1644 PMID:23221597; IPI with AIP3 PMID:32396196; IPI with PFD6 PMID:32396196; 4 more
- UBC11: enables, IPI with MBR2 PMID:22992513; IPI with MBR1 PMID:22992513
- AT5G26360: enables, IPI with AT3G03960 PMID:21868675
- AT2G17740: enables, IPI with PVA12, LTL1 PMID:28107777; IPI with LTL1 (occurs in endomembrane system) PMID:28107777; IPI with PVA12 (occurs in endomembrane system) PMID:28107777
- EFS: enables, IPI with IWS1 PMID:24838002; IPI with BES1 PMID:24838002
- CKA1: enables, IPI with CCA1 PMID:14978263; IPI with CCA1 PMID:9724822
- AT1G76510: enables, IPI with SDG14 PMID:28650476; IPI with AT4G11400 PMID:28650476
- RS2Z33: enables, IPI with SCL33 PMID:12176998; IPI with RSZ21 PMID:21738492; IPI with MOS14 PMID:21738492; IPI with AT5G63370 PMID:23404887
- AT1G36310: enables, IPI with AT1G22270 PMID:21653555; IPI with AT1G78190 PMID:21653555
- ASY3: enables, IPI with ASY1 PMID:22319460
- AT1G67780: enables, IPI with CHR11, CHR17 PMID:32358072
- SK16: enables, IPI with CPR1 PMID:19682297
- DSK2: enables, IPI with RPN13 PMID:20059542; IPI with RPN10 PMID:20059542; IPI with TED3 PMID:23336935; IPI with AT1G67480 PMID:40447910
- PIP2;8 (plasma membrane intrinsic protein 2;8): enables, IPI with RD28 PMID:21798944; IPI with PIP1;4 (occurs in nuclear membrane) PMID:21798944; IPI with RD28 PMID:24833385; IPI with PIP1;4 (occurs in nuclear membrane) PMID:24833385
- FIP1[V]: enables, IPI with CPSF30 PMID:16282318; IPI with UniProtKB:Q50EJ2 PMID:16282318; IPI with nPAP PMID:16282318; IPI with PABN1 PMID:16282318; 7 more
- UPL5: enables, IPI with WRKY53 PMID:20409006
- MMZ2: enables, IPI with UBC36 PMID:18178771; IPI with UBC35 PMID:18178771
- AT4G16670: enables, IPI with HAI1 PMID:36269178
- CLC2: enables, IPI with TPLATE (occurs in plasma membrane) PMID:21187379; IPI with AT3G08530 PMID:21187379; IPI with TPLATE (occurs in plasma membrane) PMID:24529374
- AT5G55660: enables, IPI with AT4G26630 PMID:25387881
- ZTL: enables, IPI with CRY1 PMID:11260718; IPI with SK11 PMID:12795696; IPI with SKP1 PMID:12795696; IPI with AT5G42190 PMID:12795696; 12 more
- NF-YC3: enables, IPI with RGL2 PMID:27624486; IPI with HDA15 PMID:27876642; IPI with CO PMID:28526714; IPI with NF-YB2 PMID:28526714; 1 more
- AT1G29850: enables, IPI with HAM2 PMID:26884483
- AT1G74450 (BPS1-like protein (DUF793)): enables, IPI with EXO70C2 PMID:33519861
- ATB BETA (Protein phosphatase 2A, regulatory subunit PR55): enables, IPI with SIC PMID:26888284
- CID8: enables, IPI with PAB5 PMID:15650869; IPI with PAB2 PMID:15650869
- EMB3114: enables, IPI with PTAC12 PMID:33391315; IPI with PTAC14 PMID:33391315; IPI with PTAC7 PMID:33391315; IPI with PTAC12 (occurs in chloroplast nucleoid) PMID:33391315; 2 more
- SIC: enables, IPI with ATB BETA PMID:26888284; IPI with RCN1 PMID:26888284; IPI with B ALPHA PMID:26888284; IPI with PP2A-3, PP2A-4 PMID:26888284; 5 more
- BAM7: enables, IPI with BMY2 PMID:28650476
- CPC: enables, IPI with EGL3 PMID:12917293; IPI with EGL3 PMID:14627722; IPI with EGL3 PMID:15361138
- PAB2: enables, IPI with ERD15 PMID:22118612
- DDB1B: enables, IPI with AT1G65030 PMID:18223036; IPI with DWA1 PMID:18223036; IPI with TRIP-1 PMID:18223036; IPI with AT3G45620 PMID:18223036; 6 more
- ARABIDILLO-1: enables, IPI with SNL1 PMID:19962994; IPI with MYB53 PMID:24902892; IPI with MYB93 PMID:24902892; IPI with MYB92 PMID:24902892
- GN: enables, IPI with CYP5 PMID:10715321; IPI with PP2CA PMID:32612234; IPI with PRAF1, PRAF1, AT5G12350, AT5G12350 PMID:35013279
- KRP6 (KIP-related protein 6): enables, IPI with CDC2 PMID:11449057; IPI with CDC2 PMID:17426018; IPI with RHF1A PMID:18552199; IPI with FBL17 PMID:18948957; 5 more
- AT1G48450: enables, IPI with UBA1A PMID:32612234; IPI with CLPC1 PMID:35065075
- AT4G37710: enables, IPI with BRX PMID:32612234; IPI with WRKY43 PMID:32612234; IPI with WRKY56 PMID:32612234
- ERMO2: enables, IPI with AT1G05520 PMID:25315606; IPI with SEC22 PMID:25315606; IPI with AT3G23660 PMID:25315606; IPI with AT4G14160 PMID:25315606; 2 more
- SOBIR1: enables, IPI with CST PMID:21628627; IPI with RLP23 PMID:24525519; IPI with RLP23 PMID:27251392; IPI with AT3G50230 PMID:29320478; 7 more
- PRR7: enables, IPI with BZO2H3 PMID:30078562; IPI with RCAR3 PMID:32612234
- MYA2: enables, IPI with RABC2A PMID:18703495; IPI with ATFP8 PMID:18703495
- ELO1: enables, IPI with ELP6 PMID:20080602
- CRR4: enables, IPI with DYW1 PMID:23001034
- AT2G44670: enables, IPI with KIN10 PMID:37936321
- TOE2 (target of early activation tagged (EAT) 2): enables, IPI with RFI2 PMID:21798944; IPI with KIN11 PMID:21798944; IPI with BRX PMID:21798944; IPI with ERF12 PMID:21798944; 26 more
- EXO70C1: enables, IPI with ROH1 PMID:20618910; IPI with ROH1 PMID:28356503; IPI with AT1G18740 PMID:35249253
- CBL1: enables, IPI with CIPK1 PMID:10590166; IPI with CIPK2 PMID:10590166; IPI with SIP3 PMID:11115898; IPI with CIPK1 PMID:11115898; 25 more
- ETO1: enables, IPI with ACS5 PMID:15118728; IPI with ACS5 PMID:18808454; IPI with ACS4 PMID:18808454; IPI with ACS9 PMID:18808454
- AT2G12646: enables, IPI with BBX30 PMID:28650476
- AT4G30620: enables, IPI with EIF3E PMID:19704582
- MYB111: enables, IPI with RCAR1 PMID:32612234
- AT5G65360: enables, IPI with VIM1 PMID:17242155
- MTACP-1: enables, IPI with AT3G07480, AT3G12260 PMID:33768254
- ADF4: enables, IPI with WRKY29 PMID:40894644; IPI with WRKY48 PMID:40894644
- TDX: enables, IPI with SGD:S000005153 PMID:12433921
- KAT2: enables, IPI with KAT1 PMID:11042178; IPI with KT2/3 PMID:17085433; IPI with KAT1 PMID:17085433; IPI with OZS1 PMID:27002025
- ACOS5 (acyl-CoA synthetase 5): enables, IPI with LAP6 PMID:23632852; IPI with DRL1 PMID:23632852; IPI with LAP5 PMID:23632852
- RAD4: enables, IPI with PTAC12 PMID:29283431; IPI with RAD23B PMID:29283431
- AT2G35430: enables, IPI with AT5G01160 PMID:28650476
- RIP1: enables, IPI with CDKC;1 PMID:12678503; IPI with AT3G11460 PMID:23288601; IPI with PPOX PMID:24497494; IPI with AT3G20930 PMID:25768119; 7 more
- PUCHI: enables, IPI with IAA34 PMID:32612234; IPI with ERF8 PMID:32612234
- APR2: enables, IPI with TOC132 PMID:24736607
- ABF4: enables, IPI with CPK32 PMID:16299177; IPI with TPPI PMID:32242234
- AT3G59200: enables, IPI with SK4 PMID:23166809; IPI with SKP1 PMID:23166809; IPI with SK3 PMID:23166809; IPI with AT5G42190 PMID:23166809
- NF-YB6: enables, IPI with PRN PMID:17322342; IPI with NF-YC10 PMID:25490919
- SRT2: enables, IPI with AT3G11100 PMID:29298835
- AT1G03920: enables, IPI with AT4G19045, MOB1-like PMID:33215783
- SK 11: enables, IPI with CUL1 PMID:18550827; IPI with AT4G12810 PMID:28575660
- RPK1: enables, IPI with AT1G69990 PMID:29320478; IPI with ERL1 PMID:29320478; IPI with HSL2 PMID:29320478; IPI with AT1G27190 PMID:29320478; 14 more
- AT2G33550: enables, IPI with MPK4 PMID:25770109
- LNG1: enables, IPI with TON1B PMID:22286137; IPI with TON1A PMID:22286137
- EER5: enables, IPI with SAC3A PMID:19843313; IPI with SAC3B PMID:19843313; IPI with NUP1 PMID:19843313
- AT4G18530: enables, IPI with AT5G02140 PMID:33458909
- CDC25: enables, IPI with AT1G42440 PMID:20706207; IPI with DRH1 PMID:20706207; IPI with CHC1 PMID:20706207
- ARCK1: enables, IPI with CRK36 PMID:22225700
- HIPP27: enables, IPI with ZFHD1 PMID:18974936; IPI with UBP16 PMID:23857362
- AT3G53430: enables, IPI with ABI1 PMID:19874541
- SK3: enables, IPI with FKF1 PMID:14749489
- ABA2: enables, IPI with ABCI10 PMID:32612234
- PUB18: enables, IPI with EXO70B1 PMID:27956469
- LIP1: enables, IPI with AT2G40990, AT3G56920, AT3G56930, AT4G24630 PMID:38635962; IPI with RCN1 PMID:21798944; IPI with HSF A4A PMID:32612234; IPI with RCN1 PMID:32612234; 1 more
- AT4G35540: enables, IPI with TBP2 PMID:23713077
- PGDH: enables, IPI with GRF2 PMID:19452453
- C2 (Calcium-dependent lipid-binding (CaLB domain) family protein): enables, IPI with AT1G30580 PMID:23550829; IPI with PYR1 PMID:25465408; IPI with PYL4 PMID:25465408; IPI with PYL6 PMID:25465408; 3 more
- NRPD1B: enables, IPI with NRPD2A PMID:16839878; IPI with AGO4 PMID:16839879; IPI with NRPE5 PMID:19141635; IPI with AGO4 (occurs in nucleus) PMID:19410546
- AAK6: enables, IPI with AT2G36160 PMID:23121860
- AT2G15690: enables, IPI with PDE247 PMID:28760958
- ARA4: enables, IPI with SAY1 PMID:10758485; IPI with GDI1 PMID:10758485
- AT3G56390: enables, IPI with ZFP5 PMID:29335898
- PDX1.2: enables, IPI with RSR4 PMID:16766694; IPI with RSR4 PMID:21798944
- GBF4: enables, IPI with UniProtKB:Q7XJS0 PMID:28650476; IPI with GBF2 PMID:8146148; IPI with GBF3 PMID:8146148
- AKR2: enables, IPI with OEP7 PMID:18193034; IPI with TOM20-4 PMID:20215589; IPI with TOC34 PMID:20215589; IPI with CB5-E PMID:20215589; 9 more
- PP2C52: enables, IPI with MAX2 PMID:32612234; IPI with KAI2 PMID:32612234
- CBF2: enables, IPI with AT4G15770 PMID:32612234
- AT4G16444: enables, IPI with AT1G01910 PMID:28096354; IPI with VAMP721 PMID:28096354; IPI with SYP111 PMID:28096354; IPI with SEC22 PMID:28096354; 10 more
- AT1G05970: enables, IPI with EDM2 PMID:28808009; IPI with AT5G11470 PMID:28808009; IPI with EDM2 PMID:30407670
- AT3G44450: enables, IPI with CRY2 PMID:27846570
- ATH1: enables, IPI with STM (occurs in nucleus) PMID:15781858; IPI with STM (occurs in nucleus) PMID:16513846; IPI with STM (occurs in nucleus) PMID:17785527; IPI with KNAT1 PMID:28650476; 2 more
- BPM3: enables, IPI with BPM5 PMID:15618422; IPI with BPM1 PMID:15618422; IPI with CUL3B PMID:15618422; IPI with CUL3 PMID:15618422; 14 more
- FER3: enables, IPI with FER1 PMID:32612234
- AT4G02690: enables, IPI with IRE1A PMID:29616060
- AIB: enables, IPI with JAZ1 PMID:23935516
- AT1G76880: enables, IPI with GL2 PMID:35038740
- AT4G14480: enables, IPI with AT4G18950 PMID:28358053
- EFR: enables, IPI with UniProtKB:Q87Y16 PMID:18158241; IPI with GRP7 PMID:23395902; IPI with UniProtKB:Q79LY0 PMID:24625928; IPI with BAK1 PMID:24625928; 7 more
- LTO1 (NAD(P)H dehydrogenase (quinone)s): enables, IPI with PSBO1 PMID:22209765; IPI with PSBO2 PMID:22209765
- SLY2: enables, IPI with GID1B PMID:21163960
- GRF10: enables, IPI with UniProtKB:Q41009 PMID:16619024; IPI with CINV1 PMID:25256212; IPI with CBF1 PMID:28344081; IPI with DREB1A PMID:28344081
- AGL15: enables, IPI with AGL16 PMID:15805477; IPI with AGL20 PMID:15805477; IPI with AGL24 PMID:15805477; IPI with AG PMID:15805477; 9 more
- AT5G04080: enables, IPI with AT2G33520 PMID:29272523; IPI with AT2G32210 PMID:29272523; IPI with AT2G32190 PMID:29272523
- S1P: enables, IPI with PME1 PMID:19144003; IPI with VGD1 PMID:19144003
- AT5G50915 (basic helix-loop-helix (bHLH) DNA-binding superfamily protein): enables, IPI with AT5G62610 PMID:28650476
- AT2G04700: enables, IPI with TOC132 PMID:24736607
- AT1G08280: enables, IPI with AT1G32930 PMID:24693939
- AT5G18400: enables, IPI with AT3G02280 PMID:20406405
- BPA1: enables, IPI with ACD11 PMID:18845362; IPI with ACD11 PMID:30703564
- RGL2: enables, IPI with GID1C PMID:16709201; IPI with GID1B PMID:16709201; IPI with GID1A PMID:16709201; IPI with GID1A PMID:18216856; 39 more
- LLG3: enables, IPI with ANX1, ANX1 PMID:31541739; IPI with ANX1, ANX2 PMID:31541739
- SUVH6: enables, IPI with AT1G20910 PMID:28650476; IPI with AT5G11470 PMID:36580600; IPI with CPSF30 PMID:41136675
- THM1: enables, IPI with NIT1, NIT3, ATHM2 PMID:25293756
- PPC1: enables, IPI with GRF2 PMID:19452453
- SLAH3: enables, IPI with KT1 PMID:27002025
- CAF1: enables, IPI with AT5G46580 PMID:34884441
- AT1G66310: enables, IPI with SK4 PMID:23166809; IPI with SK3 PMID:23166809
- PEPR2: enables, IPI with CLE14 PMID:28586647; IPI with AT2G02780 PMID:29320478; IPI with GSO1 PMID:29320478; IPI with AT4G31250 PMID:29320478; 7 more
- AT1G04560: enables, IPI with MKK2, MKK3 PMID:40395368
- GR-RBP5: enables, IPI with RIP1, GR-RBP3 PMID:26578708; IPI with GR-RBP3 PMID:26578708; IPI with RIP1 PMID:26578708; IPI with GR-RBP2 PMID:28549172
- PnsL4: enables, IPI with PETC PMID:12424338
- PMM (phosphomannomutase): enables, IPI with GRF2 PMID:19452453; IPI with AT2G41090 PMID:26315131
- AT1G20590: enables, IPI with PAB8 PMID:20706207; IPI with P5CS1 PMID:20706207; IPI with AT3G45900 PMID:20706207; IPI with emb1796 PMID:20706207; 5 more
- MYB94: enables, IPI with AT3G56520 PMID:28650476
- BIN2: enables, IPI with BES1 PMID:12007405; IPI with BZR1 PMID:17681130; IPI with ARF2 PMID:18599455; IPI with BZR1 PMID:22307275; 29 more
- AT3G18960: enables, IPI with AT2G24700 PMID:28650476; IPI with BIM2 PMID:28650476; IPI with BIM2 PMID:32612234
- ROF1: enables, IPI with HSP90.1 (occurs in nucleus; occurs in cytoplasm) PMID:19366428; IPI with AT5G48570 (occurs in nucleus; occurs in cytoplasm) PMID:19876748; IPI with UniProtKB:D6RUV9 PMID:22045333
- ABI2: enables, IPI with SOS2 PMID:14504388; IPI with FIB PMID:16571665; IPI with SPK1 PMID:17267444; IPI with SWI3B (occurs in nucleus) PMID:19033529; 22 more
- AT4G14720: enables, IPI with NINJA PMID:20360743; IPI with SAP PMID:27048938; IPI with NF-YC9 PMID:28650476; IPI with SCL21 PMID:28650476; 13 more
- EXO70A1: enables, IPI with SEC6 PMID:18492870; IPI with ROH1 PMID:20618910; IPI with SEC3A PMID:20870962
- HAT2: enables, IPI with HAT3 PMID:21798944; IPI with HB-2 PMID:21798944; IPI with HAT3 PMID:28650476; IPI with HB-2 PMID:28650476; 3 more
- AT2G43850: enables, IPI with CAM9 PMID:27208244; IPI with HAK5 PMID:27208244; IPI with MEKK3 PMID:36035673
- PCNA2: enables, IPI with POLH PMID:18494853
- ABIL1: enables, IPI with SCAR2 PMID:15659634; IPI with SCAR2 PMID:17267444
- ATG3: enables, IPI with APG12B PMID:23238393
- AT1G07270: enables, IPI with CAND1 PMID:20706207
- ORC6: enables, IPI with ORC2 PMID:16179646; IPI with ORC5 PMID:16179646; IPI with ORC4 PMID:16179646
- NIA1: enables, IPI with GRF2 PMID:19452453
- BHLH100: enables, IPI with FRU PMID:28650476
- CID4: enables, IPI with PAB2 PMID:15650869
- IP5PII: enables, IPI with AT1G05510 PMID:32612234
- AT1G15370: enables, IPI with AT2G07360 PMID:24529374
- AT3G01300 (Protein kinase superfamily protein): enables, IPI with SD1-29 PMID:31922267; IPI with BAM1 (occurs in plasma membrane) PMID:34935965; IPI with BAM3 (occurs in plasma membrane) PMID:34935965; IPI with AT2G23950 (occurs in plasma membrane) PMID:34935965; 2 more
- ABCI12: enables, IPI with ABCI10 PMID:31736987
- ATMAP4K ALPHA1: enables, IPI with SNRK2.4 PMID:41417897; IPI with SNRK2.10 PMID:41417897; IPI with SNRK2-8 PMID:41417897; IPI with SNRK2.2 PMID:41417897; 2 more
- AT1G09040: enables, IPI with HHP1, HDA6 PMID:38888999
- HB4: enables, IPI with PHV PMID:28650476; IPI with HAT1 PMID:28650476; IPI with UniProtKB:Q8GXM7 PMID:28650476; IPI with AT5G12980 PMID:28650476
- AT1G49850: enables, IPI with BRX PMID:21798944; IPI with BRX PMID:32612234
- atpB: enables, IPI with AT2G47970 PMID:35417702; IPI with UFD1 PMID:35417702
- RHL2: enables, IPI with TOP6B PMID:11410368; IPI with RHL1 PMID:16339310; IPI with TOP6B PMID:16339310; IPI with RHL1 PMID:17951446; 2 more
- CUL4: enables, IPI with RBX1 PMID:12381738; IPI with DDB1A PMID:16792691; IPI with UniProtKB:Q9ZNU6 PMID:16792691; IPI with COP1 PMID:16844902; 11 more
- AT5G11980 (conserved oligomeric Golgi complex component-related / COG complex component-like protein): enables, IPI with AT1G73430 PMID:27448097; IPI with AT1G31780 PMID:27448097; IPI with AT1G67930 PMID:27448097; IPI with AT5G16300 PMID:27448097; 1 more
- RKL1: enables, IPI with AT3G14840 PMID:29320478; IPI with RHS16 PMID:29320478; IPI with AT5G56040 PMID:29320478; IPI with AT5G62710 PMID:29320478; 3 more
- AT5G23280: enables, IPI with AT5G26749 PMID:28650476; IPI with TCP9 PMID:28650476; IPI with NF-YC8 PMID:28650476; IPI with AT1G05710 PMID:28650476; 7 more
- AT4G35610: enables, IPI with MBD1 PMID:28650476; IPI with MBD02 PMID:28650476; IPI with MBD4 PMID:28650476
- PPI1: enables, IPI with HA1 PMID:12182706; IPI with HA1 PMID:16279950
- REV: enables, IPI with TIFY8 PMID:32612234
- AT2G17410: enables, IPI with AT1G20910 PMID:28650476; IPI with TRB1, AT4G32620 PMID:30104406
- RPP8: enables, IPI with CRT1 PMID:20332379; IPI with COP1 PMID:20624951
- AT5G64150: enables, IPI with NPR1 PMID:32612234; IPI with HSL1 PMID:32612234
- AT5G03500: enables, IPI with MEE14 PMID:26462908
- MES5: enables, IPI with MES9 PMID:21798944
- AT3G06470: enables, IPI with CB5-B PMID:30604175
- HEC1: enables, IPI with SPT PMID:17855426; IPI with AT2G21230 PMID:27402171; IPI with NGA3, NGA1 PMID:34586419; IPI with IND, SPT PMID:34586419; 1 more
- CDPK6: enables, IPI with CAM7 PMID:17360592; IPI with CAM6 PMID:17360592; IPI with GHR1 PMID:30361234
- GAI: enables, IPI with SLY1 PMID:15155881; IPI with SLY1 PMID:15161962; IPI with GID1C PMID:16709201; IPI with GID1B PMID:16709201; 60 more
- CIPK22: enables, IPI with IAA11 PMID:21798944; IPI with ERF73 PMID:21798944; IPI with COS1 PMID:32612234; IPI with IAA11 PMID:32612234; 5 more
- CYSB: enables, IPI with CAN PMID:24076026; IPI with AT3G49340 PMID:37820743; IPI with XCP1 PMID:37820743
- PIP5K9: enables, IPI with CINV1 (occurs in nucleus; occurs in membrane) PMID:17220200
- CDF2: enables, IPI with FKF1 PMID:16002617; IPI with LKP2 PMID:16002617; IPI with TCP9 PMID:28650476
- TGH: enables, IPI with TBP2 PMID:16024589
- RALFL19: enables, IPI with AT1G49490, AT2G15880, AT3G19020, AT4G33970 PMID:29242232; IPI with AT2G21480, AT4G39110 PMID:29242234; IPI with COBL11 PMID:38007687
- OST1: enables, IPI with ABI1 PMID:16365038; IPI with RBOH F PMID:19716822; IPI with ABI2 PMID:19805022; IPI with ABI1 PMID:19805022; 38 more
- AT5G16680: enables, IPI with AT4G11560 PMID:33277495; IPI with CPL2 PMID:33277495; IPI with AT4G11560 PMID:33433058; IPI with AT2G28240 PMID:36711532; 1 more
- AT4G31270: enables, IPI with AT1G20870 PMID:27470001; IPI with AT1G54840 PMID:27470001; IPI with AT1G72270 PMID:27470001; IPI with ROS4 PMID:27470001; 2 more
- AT4G12780: enables, IPI with AT1G31440 PMID:11701884
- AT2G41980: enables, IPI with AT5G49665 PMID:22122664; IPI with AT3G13672 PMID:24350984; IPI with AT5G43560 PMID:28351989; IPI with ATG6 PMID:28351989; 2 more
- AT5G08560: enables, IPI with RanBPM PMID:22676313
- AT5G51590: enables, IPI with AT4G25320 PMID:23335615
- AT1G08530: enables, IPI with AT1G42960 PMID:39489480
- SWEET17: enables, IPI with SWEET12 PMID:24027245; IPI with SWEET3 PMID:24027245; IPI with SWEET1 PMID:24027245; IPI with SWEET7 PMID:24027245; 9 more
- CYCH;1: enables, IPI with c-NAD-MDH1 PMID:20706207; IPI with AT1G14810 PMID:20706207; IPI with AT1G30860 PMID:20706207; IPI with AT1G31760 PMID:20706207; 13 more
- AT2G22360 (DNAJ heat shock family protein): enables, IPI with CPSUFE PMID:33855718
- UBC18: enables, IPI with AT1G28120 PMID:31491807
- TAG1: enables, IPI with LPAT2 PMID:26586834; IPI with LPLAT2 PMID:26586834
- PEX6: enables, IPI with APEM9 PMID:21487094
- CRB: enables, IPI with CSP41A PMID:19067181; IPI with PRIN2 PMID:25161659
- CUC2: enables, IPI with TCP10 PMID:28650476; IPI with FHA2 PMID:28650476; IDA PMID:32245753
- BKI1: enables, IPI with BRL1 PMID:16857903; IPI with GRF8 PMID:22075146
- HD1: enables, IPI with UniProtKB:Q84U09 PMID:12631331; IPI with UniProtKB:Q6DLS1 PMID:15604690; IPI with SAP18 PMID:16429262; IPI with LUG PMID:17526732; 10 more
- ARF6 (auxin response factor 6): enables, IPI with ARF9 PMID:21734647; IPI with IAA28 PMID:21734647; IPI with ARF9 PMID:22096563; IPI with IAA28 PMID:22096563
- AT4G15630: enables, IPI with WOL PMID:18642946
- COBL11: enables, IPI with RALFL4, AT2G21480, RALFL19, AT4G39110 PMID:38007687
- MYB70: enables, IPI with RR14 PMID:21798944; IPI with CIPK9 PMID:21798944; IPI with AT4G03250 PMID:28650476; IPI with ADA2A PMID:28650476; 19 more
- HB32: enables, IPI with ZFHD1 PMID:16428600; IPI with HB23 PMID:21798944; IPI with HB23 PMID:28650476; IPI with IAA15 PMID:32612234; 6 more
- ATPD: enables, IPI with MYB73 PMID:32612234; IPI with TIFY8 PMID:32612234
- ATLIG4: enables, IPI with XRCC4 PMID:11029705; IPI with Pol{lambda} PMID:23660835
- BNQ3: enables, IPI with HFR1 PMID:20305124; IPI with IBH1 PMID:23161888; IPI with AT1G09250 PMID:28650476; IPI with FRU PMID:28650476
- PFD1: enables, IPI with LSM8 PMID:32396196
- CPL3: enables, IPI with RAP74 PMID:16905668; IPI with AT2G30120 PMID:34850922; IPI with AT5G61920, AT5G61920 PMID:34850922
- SKIP2: enables, IPI with SKP1 PMID:12169662; IPI with SKP1 PMID:21798944
- NRPE5: enables, IPI with NRPD1B PMID:19141635
- DIS2: enables, IPI with ARPC4 PMID:15086808; IPI with ARPC4 PMID:17267444
- WRKY7: enables, IPI with IAA30 PMID:32612234
- AT4G15660: enables, IPI with TGA4 PMID:32537558; IPI with TGA1 PMID:32537558
- AT5G63520: enables, IPI with SKP1 PMID:23166809; IPI with AT5G42190 PMID:23166809
- CDC20.5 (cell division cycle 20.2, cofactor of APC complex-like protein): enables, IPI with MAD2 PMID:21687678; IPI with UVI4 PMID:22167058; IPI with UVI4-LIKE PMID:22167058
- AT3G63270 (nuclease): enables, IPI with CLF PMID:26642436; IPI with SWN PMID:26642436; IPI with EMF2 PMID:26642436; IPI with MSI1 PMID:26642436; 2 more
- AT3G58930 (F-box/RNI-like superfamily protein): enables, IPI with SK4 PMID:23166809; IPI with SK3 PMID:23166809
- AT4G17420: enables, IPI with AT4G29960 PMID:31375683
- ADC2: enables, IPI with ADC1 PMID:28109885
- AT1G33780: enables, IPI with CLPC1 PMID:35065075
- SK18: enables, IPI with SKP2A PMID:18036202; IPI with CPR1 PMID:19682297; IPI with PHR1, AT5G49000 PMID:34048950
- AT1G72890: enables, IPI with TIR PMID:33924478
- AT2G35330: enables, IPI with PP2CA PMID:31436880; IPI with AHG1 PMID:31436880; IPI with HAI1 PMID:31436880; IPI with HAI3 PMID:40813580
- AT4G14900 (FRIGIDA-like protein): enables, IPI with AT5G48385 PMID:21798944
- AT3G07090: enables, IPI with PP2CA PMID:32612234; IPI with RPN10 PMID:32612234; IPI with AT5G40880 PMID:33947021
- AT1G73430: enables, IPI with AT4G24840 PMID:27448097; IPI with AT5G11980 PMID:27448097; IPI with AT4G01395 PMID:27448097; IPI with AT1G67930 PMID:27448097; 1 more
- AT2G25010: enables, IPI with AT1G17930, AT5G10900 PMID:31849124; IPI with YUC2 PMID:32612234
- WRKY38: enables, IPI with HD1 (occurs in nucleus) PMID:18776063; IPI with WRKY40 PMID:21798944; IPI with WRKY41 PMID:32612234; IPI with RR14 PMID:32612234; 3 more
- EYA: enables, IPI with AT2G36340 PMID:32612234
- CASP1: enables, IPI with CASP2 PMID:21593871; IPI with CASP4 PMID:21593871; IPI with CASP5 PMID:21593871; IPI with CASP3 PMID:21593871
- AT1G36390: enables, IPI with cpHsc70-1 PMID:30927692; IPI with EMB1241 PMID:32038688
- ARR6: enables, IPI with UniProtKB:Q67XQ1 PMID:16965536; IPI with TCP15 PMID:32612234
- AT1G23700: enables, IPI with AT5G14720 PMID:38513700
- AT4G25620: enables, IPI with HDG11 PMID:38242155
- EGL3: enables, IPI with CPC PMID:12917293; IPI with PAP1 PMID:12917293; IPI with MYB90 PMID:12917293; IPI with CPC PMID:14627722; 9 more
- AT3G13350: enables, IPI with AT1G55650 PMID:28650476
- CDC2: enables, IPI with ICK1 (occurs in nucleus) PMID:10758489; IPI with ICK3 PMID:10758489; IPI with KRP2 PMID:10758489; IPI with CYCD2;1 PMID:11096103; 66 more
- AT2G07783: enables, IPI with ccmFN2 PMID:18644794; IPI with CCMH PMID:18644794
- CIPK2: enables, IPI with CBL1 PMID:10590166; IPI with CBL1 PMID:11115898; IPI with CBL1 PMID:11230129
- ELF6 (Zinc finger (C2H2 type) family protein / transcription factor jumonji (jmj) family protein): enables, IPI with BES1 (occurs in nucleus) PMID:18467490
- AT1G15920 (Polynucleotidyl transferase, ribonuclease H-like superfamily protein): enables, IPI with AT1G02080 PMID:31093672
- ETP1: enables, IPI with EIN2 PMID:19196655
- CKS1: enables, IPI with CDC2 PMID:11432958; IPI with CDKB1;1 PMID:11432958; IPI with CDKB2;1 PMID:11432958; IPI with CDC2 PMID:11449057; 27 more
- AXS1: enables, IPI with AXS2 PMID:32662159
- IMPA-6: enables, IPI with AT2G45820 PMID:23027878; IPI with IND PMID:32612234; IPI with DREB2A PMID:32612234; IPI with AXR3 PMID:32612234; 2 more
- AT2G26800: enables, IPI with RCAR1 PMID:32612234
- PYRB: enables, IPI with GRF2 PMID:19452453
- AT2G16575: enables, IPI with ATG8F PMID:29313416; IPI with APG8A PMID:29313416
- NF-YC2: enables, IPI with AT4G29770 PMID:24728648; IPI with PPD1 PMID:32612234; IPI with AT4G14720 PMID:32612234; IPI with PRR9 PMID:32612234; 1 more
- AT1G06840: enables, IPI with AT5G18610 PMID:32385340
- AT1G50670: enables, IPI with HYL1 PMID:32612234
- PSBQ-2: enables, IPI with TOC132 PMID:24736607
- KNAT6: enables, IPI with RPL PMID:15019989; IPI with BLH6 PMID:15781858; IPI with BLH5 PMID:15781858; IPI with BEL10 PMID:15781858; 10 more
- AT4G18490 (uncharacterized protein): enables, IPI with ZYP1b PMID:40579437
- KNAT3: enables, IPI with BEL1 PMID:11701881; IPI with BLH5 PMID:15781858; IPI with BLH3 PMID:15781858; IPI with BLH7 PMID:15781858; 6 more
- TT2: enables, IPI with TT8 PMID:15255866; IPI with TT8 PMID:15361138; IPI with TT8 PMID:28650476
- BCA4: enables, IPI with AT4G22790 PMID:25599916
- AT5G08390: enables, IPI with AT1G11160 PMID:28978669; IPI with AT5G23430 PMID:28978669; IPI with ERH3 PMID:28978669
- DIR1: enables, IPI with AZI1 PMID:23602565
- AT2G47310: enables, IPI with CAND1 PMID:33203912; IPI with CUL1 PMID:33203912
- SUVH4: enables, IPI with UniProtKB:P03562 PMID:26344546; IPI with UniProtKB:Q96703 PMID:26344546; IPI with HTR12 PMID:41109507; IPI with SAP18 PMID:41109507; 2 more
- AT3G20930: enables, IPI with CRR28 PMID:23487777; IPI with OTP82 PMID:23487777; IPI with UniProtKB:O22793 PMID:25768119; IPI with VAR3 PMID:25768119; 1 more
- SAG29: enables, IPI with SWEET17 PMID:24027245; IPI with SWEET1 PMID:24027245; IPI with SWEET8 PMID:24027245; IPI with SWEET6 PMID:24027245; 1 more
- AT3G57880 (Calcium-dependent lipid-binding (CaLB domain) plant phosphoribosyltransferase family protein): enables, IPI with AT1G51570, STM PMID:29742441; IPI with STM PMID:29742441
- AT1G27695: enables, IPI with ABCI14, PDE320, ABCI15 PMID:26410300
- POR C: enables, IPI with AT1G78915 PMID:38070484
- MYB17: enables, IPI with LFY PMID:21750030
- NINJA: enables, IPI with TPL PMID:20360743; IPI with JAZ5 PMID:20360743; IPI with JAZ1 PMID:20360743; IPI with JAZ8 PMID:20360743; 25 more
- JAG: enables, IPI with MNP PMID:26390296
- NHL3: enables, IPI with NPR4 PMID:32612234
- PME3: enables, IPI with AT4G32460 PMID:25442819; IPI with AT5G11420 PMID:25442819; IPI with AT4G25260 PMID:26183897; IPI with AT4G25250 PMID:28034952; 2 more
- PPX1: enables, IPI with TAP46 PMID:21216945; IPI with TAP46 PMID:24357600; IPI with AT3G06670, PPX2 PMID:28586645; IPI with AT3G06670 PMID:33846593
- AT1G06830 (Glutaredoxin family protein): enables, IPI with AHBP-1B PMID:22207719
- TIFY7: enables, IPI with COI1 PMID:18547396; IPI with MYC2 PMID:18547396; IPI with MYC2 PMID:19309455; IPI with JAZ3 PMID:19309455; 25 more
- CYC1BAT: enables, IPI with AT1G04810 PMID:20706207; IPI with CDKB2;2 PMID:20706207; IPI with NUC-L1 PMID:20706207; IPI with ELF8 PMID:20706207; 7 more

Identifier: GO:0005515
Synonyms: protein amino acid binding
Parent terms: is a binding
Child terms with annotated genes: SNARE binding (74); signaling receptor binding (118); calmodulin binding (188); profilin binding (2); cytoskeletal protein binding (357); transcription factor binding (44); phytochrome binding (4); enzyme binding (368); protein domain specific binding (98); clathrin binding (46); cyclin binding (2); GTP-dependent protein binding (3); heat shock protein binding (43); translation initiation factor binding (16); ubiquitin-like protein binding (90); GTPase activating protein binding (1); histone binding (98); identical protein binding (444); proteoglycan binding (1); phosphatidylinositol 3-kinase binding (2); S100 protein binding (1); dynein intermediate chain binding (3); virion binding (1); protein dimerization activity (722); calcium-dependent protein binding (1); protein kinase A binding (5); protein-folding chaperone binding (52); phosphoprotein binding (18); misfolded protein binding (3); translation elongation factor binding (3); preprotein binding (3); cullin family protein binding (28); modification-dependent protein binding (28)
